Phenotype: Reticulocytosis
Species: Homo sapiens
Database: Human Phenotype Ontology gene annotations
Description: An elevation in the number of reticulocytes (immature erythrocytes) in the peripheral blood circulation.
Identifier: HP:0001923
Synonyms: Increased immature red blood cells; Increased number of immature red blood cells; Increased reticulocyte count; Increased reticulocytes
Parent terms: is a Abnormal reticulocyte morphology

Genes with this phenotype in their diseases (50):
- GPI (glucose-6-phosphate isomerase): Hemolytic anemia due to glucophosphate isomerase deficiency (ORPHA:712, frequent)
- PIGA (phosphatidylinositol glycan anchor biosynthesis class A): Paroxysmal nocturnal hemoglobinuria (ORPHA:447, frequent)
- BCL11A (BCL11 transcription factor A): Hereditary persistence of fetal hemoglobin-sickle cell disease syndrome (ORPHA:251380, occasional)
- CDIN1 (CDAN1 interacting nuclease 1): congenital dyserythropoietic anemia type type 1B (OMIM:615631)
- CUBN (cubilin): Imerslund-Gräsbeck syndrome (ORPHA:35858, frequent)
- CPOX (coproporphyrinogen oxidase): harderoporphyria (OMIM:618892)
- NT5C3A (5'-nucleotidase, cytosolic IIIA): hemolytic anemia due to pyrimidine 5' nucleotidase deficiency (OMIM:266120, 3/3)
- KLF1 (KLF transcription factor 1): Hereditary persistence of fetal hemoglobin-sickle cell disease syndrome (ORPHA:251380, occasional); anemia, congenital dyserythropoietic, type IVa (OMIM:613673, 13/13)
- G6PD (glucose-6-phosphate dehydrogenase): anemia, nonspherocytic hemolytic, due to G6PD deficiency (OMIM:300908)
- CLCN7 (Cl-/H+ antiporter 7): autosomal recessive osteopetrosis 4 (OMIM:611490)
- ANK1 (ankyrin 1): hereditary spherocytosis type 1 (OMIM:182900, 14/14); Hereditary spherocytosis (ORPHA:822, frequent)
- CASK (calcium/calmodulin dependent serine protein kinase): anemia, nonspherocytic hemolytic, due to G6PD deficiency (OMIM:300908)
- SPTA1 (spectrin alpha, erythrocytic 1): Hereditary spherocytosis (ORPHA:822, frequent); elliptocytosis 2 (OMIM:130600); Hereditary elliptocytosis (ORPHA:288, occasional)
- TMEM63B (transmembrane protein 63B): developmental and epileptic encephalopathy 118 (OMIM:621250, 1/1)
- TBXAS1 (thromboxane A synthase 1): ghosal hematodiaphyseal dysplasia (OMIM:231095, 2/2)
- PGK1 (phosphoglycerate kinase 1): glycogen storage disease due to phosphoglycerate kinase 1 deficiency (OMIM:300653); Glycogen storage disease due to phosphoglycerate kinase 1 deficiency (ORPHA:713, frequent)
- GCLC (glutamate-cysteine ligase catalytic subunit): Glutamate-cysteine ligase deficiency (ORPHA:33574, occasional); gamma-glutamylcysteine synthetase deficiency (OMIM:230450, 1/1)
- GALE (UDP-galactose-4-epimerase): thrombocytopenia 13, syndromic (OMIM:620776, 1/2)
- EPB41 (erythrocyte membrane protein band 4.1): Hereditary elliptocytosis (ORPHA:288, occasional)
- PKLR (pyruvate kinase L/R): Hemolytic anemia due to red cell pyruvate kinase deficiency (ORPHA:766, very frequent); pyruvate kinase deficiency of red cells (OMIM:266200, 1/1)
- RHAG (Rh associated glycoprotein): overhydrated hereditary stomatocytosis (OMIM:185000, 4/4); Overhydrated hereditary stomatocytosis (ORPHA:3203, very frequent); Rh deficiency syndrome (ORPHA:71275, very frequent)
- HBG1 (hemoglobin subunit gamma 1): Hereditary persistence of fetal hemoglobin-sickle cell disease syndrome (ORPHA:251380, occasional)
- UROS (uroporphyrinogen III synthase): Congenital erythropoietic porphyria (ORPHA:79277, occasional)
- SLC4A1 (solute carrier family 4 member 1 (Diego blood group)): cryohydrocytosis (OMIM:185020); renal tubular acidosis, distal, 4, with hemolytic anemia (OMIM:611590, occasional); Hereditary spherocytosis (ORPHA:822, frequent); 3 more
- CFH (complement factor H): hemolytic uremic syndrome, atypical, susceptibility to, 1 (OMIM:235400)
- RHCE (Rh blood group CcEe antigens): Rh-Null Disease, Amorph Type (OMIM:617970); Rh deficiency syndrome (ORPHA:71275, very frequent)
- AMN (amnion associated transmembrane protein): Imerslund-Gräsbeck syndrome (ORPHA:35858, frequent)
- CDAN1 (codanin 1): anemia, congenital dyserythropoietic, type 1a (OMIM:224120)
- RHD (Rh blood group D antigen): Rh deficiency syndrome (ORPHA:71275, very frequent)
- PIEZO1 (piezo type mechanosensitive ion channel component 1 (Er blood group)): dehydrated hereditary stomatocytosis with or without pseudohyperkalemia and/or perinatal edema (OMIM:194380); Dehydrated hereditary stomatocytosis (ORPHA:3202, frequent)
- CFHR1 (complement factor H related 1): hemolytic uremic syndrome, atypical, susceptibility to, 1 (OMIM:235400)
- FAS (Fas cell surface death receptor): Autoimmune lymphoproliferative syndrome (ORPHA:3261, occasional)
- GATA1 (GATA binding protein 1): congenital nonspherocytic hemolytic anemia 9 (OMIM:301083, 1/1); beta-thalassemia-X-linked thrombocytopenia syndrome (OMIM:314050); Congenital erythropoietic porphyria (ORPHA:79277, occasional)
- MTTP (microsomal triglyceride transfer protein): Abetalipoproteinemia (ORPHA:14, frequent)
- KCNN4 (potassium calcium-activated channel subfamily N member 4): dehydrated hereditary stomatocytosis 2 (OMIM:616689, 4/4); Dehydrated hereditary stomatocytosis (ORPHA:3202, frequent)
- HK1 (hexokinase 1): non-spherocytic hemolytic anemia due to hexokinase deficiency (OMIM:235700)
- ABCB6 (ATP binding cassette subfamily B member 6 (LAN blood group)): Familial pseudohyperkalemia (ORPHA:90044, occasional)
- GYPC (glycophorin C (Gerbich blood group)): Hereditary elliptocytosis (ORPHA:288, occasional)
- SPTB (spectrin beta, erythrocytic): hereditary spherocytosis type 2 (OMIM:616649, 12/12); Hereditary spherocytosis (ORPHA:822, frequent); Hereditary elliptocytosis (ORPHA:288, occasional)
- CFHR3 (complement factor H related 3): hemolytic uremic syndrome, atypical, susceptibility to, 1 (OMIM:235400)
- ABCG8 (ATP binding cassette subfamily G member 8): sitosterolemia 1 (OMIM:210250, 1/1)
- HBB (hemoglobin subunit beta): Sickle cell anemia (ORPHA:232, frequent); Hereditary persistence of fetal hemoglobin-sickle cell disease syndrome (ORPHA:251380, occasional)
- HBG2 (hemoglobin subunit gamma 2): cyanosis, transient neonatal (OMIM:613977, occasional); Hereditary persistence of fetal hemoglobin-sickle cell disease syndrome (ORPHA:251380, occasional)
- EPB42 (erythrocyte membrane protein band 4.2): Hereditary spherocytosis (ORPHA:822, frequent); hereditary spherocytosis type 5 (OMIM:612690, 1/1)
- FASLG (Fas ligand): Autoimmune lymphoproliferative syndrome (ORPHA:3261, occasional)
- CASP10 (caspase 10): Autoimmune lymphoproliferative syndrome (ORPHA:3261, occasional)
- ADAMTS13 (ADAM metallopeptidase with thrombospondin type 1 motif 13): congenital thrombotic thrombocytopenic purpura (OMIM:274150)
- SLC2A1 (solute carrier family 2 member 1): childhood onset GLUT1 deficiency syndrome 2 (OMIM:612126, 4/4)
- PFKM (phosphofructokinase, muscle): glycogen storage disease VII (OMIM:232800, 2/3)
- SEC23B (SEC23 homolog B, COPII component): congenital dyserythropoietic anemia type 2 (OMIM:224100, 19/33)
